# cranial nerve II

Organism: Danio rerio
Source: Alliance of Genome Resources curated wild-type expression
Aspect: zebrafish anatomy

Cranial nerve which is comprised of retinal ganglion cell axons running posterior medially towards the optic chiasm, at which the axons cross the midline and after which the structure is termed the optic tract.

Genes expressed here (61):
- scn1bb (sodium channel, voltage-gated, type I, beta b): (Adult, immunohistochemistry) PMID:19020043; (Larval:Day 5, immunohistochemistry) PMID:19020043
- bgnb (biglycan b): (Pharyngula:High-pec, RNA in situ); (Larval:Day 5, RNA in situ); 1 more
- nrf1 (nuclear respiratory factor 1): (Hatching:Long-pec, RNA in situ) PMID:9778497
- septin10 (septin 10): (Hatching:Long-pec, RNA in situ) PMID:39672481
- cadm2a (cell adhesion molecule 2a): (Larval:Protruding-mouth, immunohistochemistry) PMID:21456004; (Hatching:Long-pec, immunohistochemistry) PMID:21456004; 1 more
- vim (vimentin): (Adult, immunohistochemistry) PMID:9860133
- fignl1 (fidgetin like 1): (Hatching:Long-pec, immunohistochemistry) PMID:29535193
- gars1 (glycyl-tRNA synthetase 1): (Hatching:Long-pec, RNA in situ) PMID:27008886; (Larval:Protruding-mouth, RNA in situ) PMID:27008886
- cdh4 (cadherin 4, type 1, R-cadherin (retinal)): (Larval:Protruding-mouth, immunohistochemistry) PMID:15918170
- slc25a46 (solute carrier family 25 member 46): (Larval:Protruding-mouth, RNA in situ) PMID:26168012
- mgat5 (alpha-1,6-mannosylglycoprotein 6-beta-N-acetylglucosaminyltransferase): (Larval:Day 5, RNA in situ) PMID:27795824
- fmnl2b (formin like 2b): (Hatching:Long-pec, RNA in situ) PMID:23072729
- guca1c (guanylate cyclase activator 1C): (Pharyngula:High-pec, RNA in situ); (Hatching:Long-pec, RNA in situ)
- cdh11 (cadherin 11, type 2, OB-cadherin (osteoblast)): (Hatching:Long-pec, immunohistochemistry) PMID:22247003
- atp6v1b2a (ATPase H+ transporting V1 subunit B2a): (Hatching:Long-pec, RNA in situ); (Pharyngula:High-pec, RNA in situ)
- plp1a (proteolipid protein 1a): (Larval:Day 4, RNA in situ) PMID:12112375; (Larval:Days 7-13, RNA in situ) PMID:12112375
- cdh2 (cadherin 2, type 1, N-cadherin (neuronal)): (Larval:Day 4, immunohistochemistry) PMID:12020083; (Hatching:Long-pec, immunohistochemistry) PMID:12020083
- pitx2 (paired-like homeodomain 2): (Hatching:Long-pec, RNA in situ) PMID:23165295
- prps1b (phosphoribosyl pyrophosphate synthetase 1B): (Larval:Day 5, RNA in situ) PMID:27425195
- mdka (midkine a): (Larval:Day 4, RNA in situ) PMID:19263476
- fmnl2a (formin like 2a): (Hatching:Long-pec, RNA in situ) PMID:23072729
- celsr1b (cadherin EGF LAG seven-pass G-type receptor 1b): (Hatching:Long-pec, RNA in situ) PMID:35213071; (Larval:Protruding-mouth, RNA in situ) PMID:35213071
- alcama (activated leukocyte cell adhesion molecule a): (Larval:Protruding-mouth, immunohistochemistry) PMID:19586528; (Larval:Protruding-mouth, immunohistochemistry) PMID:16784739; 5 more
- spry1 (sprouty homolog 1, antagonist of FGF signaling (Drosophila)): (Hatching:Long-pec, RNA in situ) PMID:18729221
- opa3 (outer mitochondrial membrane lipid metabolism regulator OPA3): (Larval:Protruding-mouth, RNA in situ) PMID:20627962
- stmn2b (stathmin 2b): (Larval:Protruding-mouth, RNA in situ) PMID:24089481
- rtn4a (reticulon 4a): (Adult, immunohistochemistry) PMID:25888884; (Adult, immunohistochemistry) PMID:20007473; 3 more
- cadm3 (cell adhesion molecule 3): (Larval:Protruding-mouth, immunohistochemistry) PMID:21456004; (Larval:Day 5, immunohistochemistry) PMID:21456004; 2 more
- crabp2a (cellular retinoic acid binding protein 2, a): (Hatching:Long-pec, RNA in situ) PMID:15661643
- abhd12 (abhydrolase domain containing 12, lysophospholipase): (Adult, RNA in situ) PMID:27890673
- plp1b (proteolipid protein 1b): (Larval:Days 21-29, RNA in situ) PMID:17425960
- olfm1b (olfactomedin 1b): (Larval:Protruding-mouth, RNA in situ) PMID:18667622
- septin12 (septin 12): (Hatching:Long-pec, RNA in situ) PMID:39672481
- zfhx3b (zinc finger homeobox 3b): (Larval:Protruding-mouth, RNA in situ) PMID:29718741
- celsr2 (cadherin, EGF LAG seven-pass G-type receptor 2): (Hatching:Long-pec, RNA in situ) PMID:35213071
- cntn1a (contactin 1a): (Adult, RNA in situ) PMID:17425960; (Larval:Days 21-29, RNA in situ) PMID:17425960
- rab28 (RAB28, member RAS oncogene family): (Pharyngula:High-pec, RNA in situ); (Hatching:Long-pec, RNA in situ)
- cited2 (Cbp/p300 interacting transactivator with ED-rich tail 2): (Pharyngula:High-pec, RNA in situ); (Hatching:Long-pec, RNA in situ)
- gabra1 (gamma-aminobutyric acid type A receptor subunit alpha1): (Larval:Day 4, RNA in situ) PMID:29702678
- loxa (lysyl oxidase a): (Hatching:Long-pec, RNA in situ) PMID:18467084
- slit2 (slit homolog 2 (Drosophila)): (Hatching:Long-pec, RNA in situ) PMID:33994352
- prps1a (phosphoribosyl pyrophosphate synthetase 1A): (Larval:Day 5, RNA in situ) PMID:27425195
- ptpra (protein tyrosine phosphatase receptor type A): (Larval:Protruding-mouth, immunohistochemistry) PMID:11836793
- gap43 (growth associated protein 43): (Larval:Protruding-mouth, immunohistochemistry) PMID:19748496
- pax2a (paired box 2a): (Hatching:Long-pec, RNA in situ) PMID:25719200
- igf2bp1 (insulin like growth factor 2 mRNA binding protein 1): (Larval:Protruding-mouth, RNA in situ) PMID:26325373
- pdlim4 (PDZ and LIM domain 4): (Hatching:Long-pec, RNA in situ) PMID:17045553
- inab (internexin neuronal intermediate filament protein, alpha b): (Larval:Days 7-13, immunohistochemistry) PMID:30387501; (Adult, immunohistochemistry) PMID:30387501; 3 more
- sh3gl2a (SH3 domain containing GRB2 like 2a, endophilin A1): (Hatching:Long-pec, RNA in situ); (Pharyngula:High-pec, RNA in situ)
- fmnl1b (formin like 1b): (Hatching:Long-pec, RNA in situ) PMID:23072729
- fabp7a (fatty acid binding protein 7, brain, a): (Adult, RNA in situ) PMID:35042909
- wdr81 (WD repeat domain 81): (Hatching:Long-pec, RNA in situ) PMID:27390838
- pdlim1 (PDZ and LIM domain 1 (elfin)): (Hatching:Long-pec, RNA in situ) PMID:17045553
- wwox (WW domain containing oxidoreductase): (Hatching:Long-pec, RNA in situ) PMID:25649963
- fmnl3 (formin like 3): (Hatching:Long-pec, RNA in situ) PMID:23072729
- rtn4b (reticulon 4b): (Hatching:Long-pec, immunohistochemistry) PMID:24755266; (Adult, immunohistochemistry) PMID:25888884
- tubb5 (tubulin, beta 5): (Larval:Protruding-mouth, RNA in situ) PMID:24089481
- adgrv1 (adhesion G protein-coupled receptor V1): (Larval:Protruding-mouth, RNA in situ) PMID:15979825
- mpz (myelin protein zero): (Adult, immunohistochemistry) PMID:21452240; (Larval:Days 21-29, RNA in situ) PMID:17425960
- foxa2 (forkhead box A2): (Hatching:Long-pec, RNA in situ) PMID:16261616
- fmnl1a (formin like 1a): (Hatching:Long-pec, RNA in situ) PMID:23072729

Further genes annotated to more specific terms (4):
fgfr1b, mmp2, ntn1a, trpm2

Identifier: ZFA:0000435
Synonyms: CN-II; optic; optic nerve
Parent terms: is a anatomical entity; is a cranial nerve; part of diencephalic white matter
Child terms with annotated genes: optic nerve head (8)
